Organism: Xenopus laevis
Source: Gene Ontology annotations
Aspect: molecular function
Evidence codes: ISS sequence or structural similarity

Genes annotated directly (1):
- cdk7.L (cyclin-dependent kinase 7 L homeolog): enables, ISS

GO term: RNA polymerase II CTD heptapeptide repeat S5 kinase activity
Catalysis of the reaction: ATP + RNA polymerase II large subunit CTD heptapeptide repeat (consensus YSPTSPS) = ADP + H+ + RNA polymerase II large subunit phosphoserine (position 5).
Identifier: GO:0140836
Synonyms: RNA polymerase II C-terminal domain S5 kinase activity
Parent terms: is a RNA polymerase II CTD heptapeptide repeat kinase activity
